# locomotory behavior

Organism: Drosophila melanogaster
Source: Gene Ontology annotations
Aspect: biological process
Evidence codes: IEA electronic annotation; IMP mutant phenotype

The specific movement from place to place of an organism in response to external or internal stimuli. Locomotion of a whole organism in a manner dependent upon some combination of that organism's internal state and external conditions.

Genes annotated directly (18):
- Adar (Adenosine deaminase acting on RNA): involved in, IMP PMID:15920480
- Atpalpha (Na pump alpha subunit): involved in, IMP PMID:11691629
- Dcr-2 (Dicer-2): involved in, IMP PMID:21165178
- Eb1 (Eb1): involved in, IMP PMID:15591130
- Elp3 (Elongator complex protein 3): involved in, IMP PMID:20626565
- Hmgcr (HMG Coenzyme A reductase): involved in, IMP PMID:17264888
- Ilp5 (Insulin-like peptide 5): involved in, IMP PMID:24690889
- InR (Insulin-like receptor): involved in, IMP PMID:17264888
- nab (nab): involved in, IMP PMID:12508226
- nemy (no extended memory): involved in, IMP PMID:12149133
- Pdfr (Pigment-dispersing factor receptor): involved in, IEA
- Rack1 (Receptor of activated protein kinase C 1): involved in, IMP PMID:17584887
- slgA (sluggish A): involved in, IMP PMID:2499511; IMP PMID:8096642
- spas (spastin): involved in, IMP PMID:15562320; IEA
- Syt1 (Synaptotagmin 1): involved in, IEA
- TBPH (TAR DNA-binding protein-43 homolog): involved in, IMP PMID:25088713
- Tdc2 (Tyrosine decarboxylase 2): involved in, IMP PMID:17638385
- unc (uncoordinated): involved in, IMP PMID:2499511

Further genes annotated to more specific terms (151):
tim, Zip42C.1, S6kII, fbl, nAChRalpha7, tutl, Oga, Gpo1, Irk1, Ork1, FMRFa, acj6, dj-1beta, nej, Cirl, NPF, Ilp2, ppk26, ppk, Gba1a, TfAP-2, cyc, dco, Gem3, unc-104,
lark, tay, cu, iav, ebo, Hr51, MsR1, Plc21C, drpr, norpA, Sema2a, Gba1b, per, tn, ninaE, Smn, fh, cac, Adf1, Tk, DCX-EMAP, Marf, Ac3, lov, brp,
unc79, cry, Gem2, Eaat1, sgg, sbb, Itpr, Cdk5, shep, ITP, G9a, CCKLR-17D1, disco, DAT, Bx, dpn, Tmc, hiw, tyf, Dh44, sxc, Ms, mir-317, for, kairos,
Nlg2, tara, Atx2, Dsk, twz, upd1, EcR, ple, ey, Bdbt, shakB, Ilp3, SERCA, rig, Galphaq, CkIIbeta, Pp1-87B, CkIIalpha, CCKLR-17D3, amon, mir-279, Shab, ben, foxo, Fmr1,
Mgat1, CASK, BTBD9, caz, Cdk5alpha, mbm, dlg1, wfs1, Dnaaf5, pain, dati, jet, nan, FMRFaR, Gpdh1, park, CalpA, unc80, dysc, Clk, Tbh, Pdf, Fitm, CrebB, Trhn,
Cul3, Pka-R2, Mef2, Khc, Dysb, MsR2, kay, EndoU, sim, btv, Sh, qsm, Kdm5, oc, krz, slmb, dila, Trpgamma, Ih, vri, Mid1, dome, na, Gad1, Nf1,
hop

Identifier: GO:0007626
Synonyms: behavior via locomotion; locomotion in response to stimulus; locomotory behavioral response to stimulus; locomotory behaviour; locomotory behavioural response to stimulus
Parent terms: is a behavior
Child terms with annotated genes: adult locomotory behavior (80); larval locomotory behavior (35); locomotion involved in locomotory behavior (2); locomotory exploration behavior (1); locomotor rhythm (60); walking behavior (15)
